gga-miR-7445-3p
Gallus gallus, miRDB v6.0

Method: targets predicted by MirTarget, scored from 50 to 100; a score above 80 is most likely real

Predicted targets, score 80 to 90 (23):
PCDH9, CDK14, TNFRSF19, MPLKIP, PPP1R17, CALML4, ATXN2, GABRA1, SOGA1, TUBB1, CDX4, POC1B, RABEP1, RUBCN, BRD9, TAF4, ATRN, CHCHD5, AP1AR, SARAF, ANGPT1, CIAO2B, CBP7D1

Predicted targets, score 90 to 100 (4):
- FAM32A (family with sequence similarity 32 member A)
- IPO8 (importin 8)
- NPPA (natriuretic peptide A)
- P2RX4 (purinergic receptor P2X 4)

Transcript models since retired from RefSeq, score 80 or more (15):
NM_001031236 XM_003641234 XM_004936311 XM_004936312 XM_015281965 XM_015285083 XM_015287054 XM_015287784 XM_015287785 XM_015287786 XM_015287787 XM_015293637 XM_015298520 XM_015298521 XM_421367
